Kallmann syndrome
Homo sapiens, Harmonizome dataset WikiPathways Pathways 2024

OMIM mapping confirmed by DO. [SN]. (Human Disease Ontology, DOID_3614)

Link: https://www.wikipathways.org/pathways/WP5074.html
Set type: pathway
Association: protein-pathway associations from curated pathways
Measurement: association by literature curation

Genes (24):
SOX10, PLXND1, NEUROG1, MAPK1, SEMA3E, MYRF, PROKR2, AKT1, MAP2K2, PTPN11, TMEM98, FGFR1, FGF8, GRB2, ASCL1, LHB, PROK2, CHD7, GNRH1, OTX2, PIK3CA, FRS2, ANOS1, OLIG2
